# negative regulation of Rac protein signal transduction

Organism: Gallus gallus
Source: Gene Ontology annotations
Aspect: biological process
Evidence codes: IBA biological aspect of ancestor

Any process that stops, prevents, or reduces the frequency, rate or extent of Rac protein signal transduction.

Genes annotated directly (2):
- ARHGAP24 (Rho GTPase activating protein 24): involved in, IBA
- ARHGAP44 (Rho GTPase activating protein 44): involved in, IBA

Identifier: GO:0035021
Synonyms: down regulation of Rac protein signal transduction; down-regulation of Rac protein signal transduction; downregulation of Rac protein signal transduction
Parent terms: is a regulation of Rac protein signal transduction; is a negative regulation of small GTPase mediated signal transduction
Regulates: negatively regulates Rac protein signal transduction
